Transcription factor: SKOR2 (SKI family transcriptional corepressor 2)
Species: Homo sapiens
Database: ChEA3 tissue library, all tissues
Content: genes co-expressed with the factor in samples of this tissue

Co-expressed genes (300):
RTN4R, ZFHX3, PCP2, GNG13, PCP4, PVALB, ALDOC, SUDS3P1, EBF3, AUTS2, CA8, CALB1, ITPR1, RPS20P35, ELAVL3, GRID2, TRPC3, KRT18P48, SKOR1, STUM, GCSHP3, DPYSL3, SEC63P2, RGS8, AC016700.6,
TRAPPC13P1, AL596220.1, KCNAB1, SERTAD4, KCTD8, PRIM1, KLK14, TFAP2B, TSPYL3, RPL36AP40, NSG2, SAT2, PTPRR, SNCG, RP11-160A9.3, PSD2, OLIG3, SPINK6, CACNA1G, PBX3, KLHL1, AC109829.1, SBK1, RP11-361M4.1, KCNIP4,
PURG, PLPPR4, NSG1, CTD-2525I3.8, TTC3, LRP8, CNTN3, PRKCG, KLHL35, NCAM1, ATP5MKP1, CHRNA3, CSTPP1, PRMT8, RBM43P1, TAF9P3, SPIRE1, REPS2, YWHAEP7, GABRG2, XRCC3, DNER, RP11-380G5.3, DENND2A, GNAO1,
SLC1A6, RHBDL3, TENM2, GGTLC2, BTBD8, ELMOD1, ANO4, NRK, PHF21B, AGTR2, GABRA1, GGN, NDN, DCLK2, INPP5A, ARHGAP26, WASHC2A, DPYSL4, GRIK1, SLC32A1, AC011380.8, ARHGAP21, THSD7A, ATCAY, GOLGA2P10,
PRKG2, SNRPGP9, SEPTIN3, LINGO4, TMEM178A, KCNMA1, PCDHGA3, GRM1, TUBB2B, NETO2, RBFOX2, AC074141.1, FRMD4A, MYT1, CAMKK1, DGKH, SMIM45, SCRT1, SHCBP1L, C3orf80, HCN1, GPC2, GNG3, RASGEF1C, ST8SIA2,
CHD3, KRT8P35, SEMA5B, CELF6, ZNF354B, SPTAN1, ITSN1, C11orf87, RP4-607J2.1, RP11-356C4.6, BRD7P2, SMARCA4, KIF1B, HTR5A, TUBA1A, HOXC12, ARL17B, KIF21B, PABPC1P7, IGLON5, ATL2, GGTLC3, CELSR3, H1-10, RP5-981L23.2,
IGFN1, GDI1, PTMS, CELF3, HABP4, ANO8, GGTLC1, PPFIA2, RP11-309L24.4, ARHGAP33, RORA, YWHAH, L1CAM, AC009299.5, DAPK3, NYAP1, CSNK1E, MEX3B, RP11-33O4.2, GBX2, GPR63, DYNC1H1, ZNF575, ADGRB3, LHX1,
UBE2M, ROBO3, FNDC5, CCDC14, IL19, MAPT, TEX14, MAP7D1, EPHB2, SPO11, CA7, GDAP1L1, STARD4, AFDN, FBRSL1, CYCSP24, CTD-2267D19.4, CHD2, EEF1DP4, TDRD6, SRRM3, CTBP2P6, PSMC1P12, ULK1, KIF3C,
TFAP2A, DCAF4L1, ANKRD13B, MAP6, CRB2, DISP2, SELENOW, FXYD7, KCNA2, CADM4, PRRC2B, CCER2, BASP1, ADCY1, ANK2, AGAP1, USP17L9P, LARGE1, ZMYND19, CEP76, AC125634.1, CELF5, GRIN2D, PTPRS, CASK,
GYG1P1, ADAM23, SCRT2, CHRNB2, ATP2C1, VPS37D, GNAL, EPHA8, LRRC55, CARMIL3, GNL1, EBF2, CLEC2L, CACNG8, RP11-175E9.2, SHROOM2, CCDC144A, SPAST, DDAH2, PAFAH1B1, B4GALNT4, NRXN2, B4GALNT1, KCNQ2, NLGN2,
SLC24A2, VANGL2, RGMB, BSN, NOC2LP2, AC093106.6, GGT1, MAP2, KCNC1, NMNAT2, MPDU1, CAMSAP1, BTBD17, KIF1A, RP11-673C5.1, ADGRL1, DACH1, HS3ST4, HIP1R, RP11-510I6.2, IGSF3, CHRNA4, TTBK1, THBS3, RTN4,
EPC2, MTSS1, ZIC1, MATCAP1, KIDINS220, ZNF385D, TRIM67, PRRT2, YJEFN3, SOBP, NRCAM, FAM219A, CNTFR, AGAP3, RPL35AP19, UTS2R, IGSF9B, POU3F2, CH507-236L23.2, CH507-338C24.2, HERC5, THSD7B, PPM1B, CTD-3066C23.1, SEZ6L2
